# Rectum (part 4 of 5)

Organism: Homo sapiens
Source: Enrichr library Jensen TISSUES
Set type: genes or proteins expressed in a tissue or cell type
Resource: http://tissues.jensenlab.org/

Genes, continued:
PCSK4, PCSK5, PCSK6, PCTP, PCYOX1, PCYOX1L, PCYT1A, PCYT1B, PCYT2, PDAP1, PDC, PDCD1, PDCD10, PDCD11, PDCD1LG2, PDCD2, PDCD4, PDCD5, PDCD6, PDCD6IP, PDCD7, PDCL, PDCL2, PDCL3, PDE10A,
PDE11A, PDE12, PDE1A, PDE1C, PDE2A, PDE3A, PDE3B, PDE4A, PDE4B, PDE4D, PDE4DIP, PDE5A, PDE6D, PDE7A, PDE7B, PDE8A, PDE8B, PDE9A, PDGFA, PDGFB, PDGFRA, PDGFRB, PDHA1, PDHA2, PDHB,
PDHX, PDIA2, PDIA3, PDIA4, PDIA5, PDIA6, PDIK1L, PDILT, PDK1, PDK2, PDK3, PDK4, PDLIM1, PDLIM2, PDLIM3, PDLIM4, PDLIM5, PDLIM7, PDP1, PDP2, PDPK1, PDPN, PDPR, PDRG1, PDS5A,
PDS5B, PDSS1, PDSS2, PDX1, PDXDC1, PDXK, PDXP, PDYN, PDZD11, PDZD2, PDZD4, PDZD8, PDZD9, PDZK1, PDZK1IP1, PDZRN3, PDZRN4, PEA15, PEAK1, PEAK3, PEBP1, PEBP4, PECR, PEDS1, PEF1,
PEG3, PELI1, PELI2, PELI3, PELO, PELP1, PEMT, PENK, PEPD, PER3, PES1, PET117, PEX1, PEX10, PEX11A, PEX11B, PEX13, PEX14, PEX16, PEX19, PEX2, PEX26, PEX3, PEX39, PEX5,
PEX5L, PEX6, PEX7, PFAS, PFDN1, PFDN2, PFDN4, PFDN5, PFDN6, PFKFB1, PFKFB2, PFKFB3, PFKL, PFKM, PFKP, PFN1, PFN2, PFN3, PGAM1, PGAM2, PGAM4, PGAP2, PGAP3, PGAP4, PGAP6,
PGBD1, PGBD2, PGBD3, PGCKA1, PGD, PGF, PGGHG, PGGT1B, PGK1, PGK2, PGLS, PGLYRP1, PGLYRP2, PGLYRP4, PGM1, PGM2, PGM2L1, PGM3, PGM5, PGP, PGPEP1, PGPEP1L, PGR, PGRMC1, PGS1,
PHACTR1, PHACTR2, PHACTR3, PHACTR4, PHAF1, PHB1, PHB2, PHC1, PHC2, PHC3, PHETA2, PHEX, PHF1, PHF10, PHF11, PHF12, PHF13, PHF14, PHF19, PHF2, PHF20, PHF20L1, PHF21A, PHF21B, PHF23,
PHF24, PHF3, PHF5A, PHF6, PHF7, PHF8, PHGDH, PHIP, PHKA1, PHKA2, PHKB, PHKG2, PHLDA1, PHLDA2, PHLDA3, PHLDB1, PHLDB2, PHLDB3, PHLPP1, PHLPP2, PHOSPHO1, PHOSPHO2, PHPT1, PHRF1, PHYH,
PHYHD1, PHYHIP, PHYKPL, PI15, PI16, PI4K2B, PI4KA, PI4KB, PIANP, PIAS1, PIAS4, PIBF1, PICALM, PICK1, PIDD1, PIERCE1, PIF1, PIGA, PIGB, PIGC, PIGG, PIGH, PIGK, PIGL, PIGN,
PIGP, PIGQ, PIGR, PIGS, PIGT, PIGU, PIGW, PIGX, PIGZ, PIH1D1, PIH1D2, PIK3AP1, PIK3C2A, PIK3C2B, PIK3C3, PIK3CA, PIK3CB, PIK3CD, PIK3CD-AS1, PIK3CG, PIK3IP1, PIK3R1, PIK3R3, PIK3R4, PIK3R5,
PIKFYVE, PILRA, PILRB, PIM1, PIM2, PIMREG, PIN1, PIN4, PINK1, PIP, PIP4K2A, PIP4K2B, PIP4K2C, PIP4P1, PIP4P2, PIP5K1A, PIP5K1B, PIP5K1C, PIP5KL1, PIPOX, PIR, PISD, PITHD1, PITPNA, PITPNB,
PITPNC1, PITPNM1, PITPNM2, PITRM1, PITX1, PITX3, PIWIL1, PIWIL3, PIWIL4, PJA1, PJA2, PKD1, PKD1L1, PKD1L1-AS1, PKD2, PKD2L1, PKD2L2, PKDCC, PKDREJ, PKHD1, PKHD1L1, PKIA, PKIB, PKIG, PKLR,
PKM, PKMYT1, PKN1, PKN2, PKN3, PKNOX1, PKNOX2, PKP1, PKP2, PKP3, PKP4, PLA1A, PLA2G10, PLA2G12A, PLA2G12B, PLA2G15, PLA2G1B, PLA2G2A, PLA2G3, PLA2G4A, PLA2G4C, PLA2G4E, PLA2G4F, PLA2G5, PLA2G6,
PLA2R1, PLAA, PLAAT1, PLAAT2, PLAAT3, PLAAT5, PLAC8, PLAC9, PLAGL2, PLAT, PLAU, PLB1, PLBD1, PLBD2, PLCB1, PLCB2, PLCB3, PLCD1, PLCD3, PLCD4, PLCE1, PLCG1, PLCG2, PLCH1, PLCL1,
PLCL2, PLCXD1, PLCXD2, PLCXD3, PLD1, PLD2, PLD3, PLD4, PLD5, PLD6, PLEC, PLEK, PLEK2, PLEKHA1, PLEKHA2, PLEKHA3, PLEKHA4, PLEKHA5, PLEKHA6, PLEKHA7, PLEKHD1, PLEKHF2, PLEKHG1, PLEKHG2, PLEKHG3,
PLEKHG4, PLEKHG4B, PLEKHG5, PLEKHG6, PLEKHG7, PLEKHH1, PLEKHH2, PLEKHH3, PLEKHJ1, PLEKHM2, PLEKHM3, PLEKHN1, PLEKHO1, PLEKHO2, PLEKHS1, PLET1, PLG, PLGLB1, PLGLB2, PLGRKT, PLIN1, PLIN2, PLIN3, PLIN4, PLK1,
PLK2, PLK3, PLK4, PLK5, PLLP, PLN, PLOD1, PLOD2, PLOD3, PLP1, PLP2, PLPBP, PLPP1, PLPP2, PLPP3, PLPP4, PLPP6, PLPPR2, PLPPR3, PLPPR4, PLPPR5, PLRG1, PLS1, PLS3, PLSCR1,
PLSCR3, PLSCR4, PLSCR5, PLTP, PLVAP, PLXDC1, PLXDC2, PLXNA1, PLXNA2, PLXNA3, PLXNB1, PLXNB2, PLXND1, PM20D2, PMAIP1, PMCH, PMEL, PMFBP1, PML, PMM1, PMM2, PMP2, PMPCA, PMPCB, PMS1,
PMS2, PMVK, PNCK, PNISR, PNKD, PNKP, PNLDC1, PNLIPRP3, PNMA1, PNMA2, PNMA6A, PNMA8A, PNMA8B, PNMT, PNN, PNOC, PNP, PNPLA1, PNPLA2, PNPLA3, PNPLA4, PNPLA5, PNPLA6, PNPLA7, PNPLA8,
PNPO, PNPT1, PNRC1, PNRC2, POC1A, POC1B, POC5, PODN, PODNL1, PODXL, PODXL2, POF1B, POFUT1, POFUT2, POFUT3, POFUT4, POGK, POGLUT1, POGLUT2, POGLUT3, POGZ, POLA1, POLA2, POLB, POLD1,
POLD2, POLD3, POLDIP3, POLE2, POLE3, POLG, POLH, POLN, POLQ, POLR1A, POLR1B, POLR1C, POLR1D, POLR1E, POLR1F, POLR1G, POLR2A, POLR2B, POLR2C, POLR2D, POLR2E, POLR2F, POLR2G, POLR2H, POLR2I,
POLR2J, POLR2J3, POLR2K, POLR3A, POLR3B, POLR3C, POLR3E, POLR3F, POLR3G, POLR3GL, POLR3H, POLR3K, POLRMT, POM121, POM121C, POM121L12, POM121L2, POM121L7P, POMGNT1, POMGNT2, POMK, POMP, POMT2, PON1, PON2,
PON3, POP1, POP4, POP5, POP7, POPDC1, POPDC2, POPDC3, POR, PORCN, POSTN, POTEB, POTEC, POTEE, POTEF, POTEG, POTEH, POTEI, POTEJ, POTEM, POU1F1, POU2AF1, POU2AF2, POU2F1, POU3F4,
POU4F3, POU6F1, POU6F2, PP13004, PP2D1, PPA1, PPA2, PPAN-P2RY11, PPARA, PPARD, PPARG, PPAT, PPBP, PPCDC, PPCS, PPDPF, PPDPFL, PPEF1, PPEF2, PPFIA1, PPFIA2, PPFIA3, PPFIA4, PPFIBP1, PPFIBP2,
PPHLN1, PPIA, PPIAL4C, PPIAL4G, PPIB, PPIC, PPID, PPIE, PPIF, PPIG, PPIH, PPIL1, PPIL2, PPIL3, PPIL4, PPIP5K1, PPIP5K2, PPL, PPM1A, PPM1B, PPM1D, PPM1E, PPM1F, PPM1G, PPM1H,
PPM1J, PPM1K, PPM1L, PPM1M, PPM1N, PPME1, PPOX, PPP1CA, PPP1CB, PPP1CC, PPP1R11, PPP1R12A, PPP1R12B, PPP1R12C, PPP1R13B, PPP1R13L, PPP1R14A, PPP1R14B, PPP1R14D, PPP1R15A, PPP1R15B, PPP1R16A, PPP1R18, PPP1R1B, PPP1R2,
PPP1R21, PPP1R26, PPP1R35, PPP1R36, PPP1R37, PPP1R3B, PPP1R3C, PPP1R3D, PPP1R3E, PPP1R3F, PPP1R3G, PPP1R42, PPP1R7, PPP1R8, PPP1R9A, PPP2CA, PPP2CB, PPP2R1A, PPP2R1B, PPP2R2A, PPP2R2B, PPP2R2C, PPP2R2D, PPP2R3A, PPP2R3C,
PPP2R5A, PPP2R5B, PPP2R5C, PPP2R5D, PPP2R5E, PPP3CA, PPP3CB, PPP3CC, PPP3R1, PPP3R2, PPP4C, PPP4R1, PPP4R1L, PPP4R2, PPP4R3A, PPP4R3B, PPP5C, PPP5D1P, PPP6C, PPP6R1, PPP6R2, PPP6R3, PPRC1, PPT1, PPTC7,
PPWD1, PPY, PQBP1, PRAC1, PRADC1, PRAF2, PRAG1, PRAM1, PRAME, PRAMEF1, PRAMEF12, PRAMEF13, PRAMEF14, PRAMEF18, PRAMEF19, PRAMEF22, PRAMEF3, PRAMEF7, PRAMEF8, PRAP1, PRC1, PRCC, PRCP, PRDM1, PRDM10,
PRDM11, PRDM12, PRDM14, PRDM15, PRDM2, PRDM4, PRDM5, PRDM6, PRDM8, PRDX1, PRDX2, PRDX3, PRDX4, PRDX5, PRDX6, PREB, PRELID1, PRELID2, PRELID3B, PRELP, PREP, PREPL, PREX1, PREX2, PRG2,
PRG3, PRG4, PRICKLE1, PRICKLE2, PRICKLE3, PRICKLE4, PRIM1, PRIMA1, PRIMPOL, PRKAA1, PRKAA2, PRKAB1, PRKAB2, PRKACA, PRKACB, PRKACG, PRKAG1, PRKAG2, PRKAR1A, PRKAR1B, PRKAR2A, PRKAR2B, PRKCA, PRKCB, PRKCD,
PRKCE, PRKCG, PRKCH, PRKCI, PRKCQ, PRKCSH, PRKCZ, PRKD1, PRKD2, PRKD3, PRKG1, PRKG2, PRKN, PRKRA, PRKRIP1, PRKX, PRM1, PRM3, PRMT1, PRMT2, PRMT2IP, PRMT3, PRMT5, PRMT6, PRMT7,
PRMT8, PRMT9, PRND, PRNP, PRNT, PROB1, PROC, PROCA1, PROCR, PRODH, PROKR1, PROKR2, PROM1, PROM2, PRORP, PROS1, PROSER1, PROSER2, PROSER3, PROX2, PROZ, PRP4K, PRPF18, PRPF19, PRPF3,
PRPF31, PRPF38A, PRPF38B, PRPF39, PRPF4, PRPF40A, PRPF40B, PRPF6, PRPF8, PRPH, PRPS1, PRPS1L1, PRPS2, PRPSAP1, PRPSAP2, PRR11, PRR12, PRR13, PRR14, PRR14L, PRR15, PRR15L, PRR16, PRR22, PRR23A,
PRR23B, PRR23C, PRR23E, PRR25, PRR29, PRR30, PRR32, PRR33, PRR5-ARHGAP8, PRR7, PRRC1, PRRC2A, PRRC2B, PRRC2C, PRRG2, PRRG3, PRRG4, PRRT3, PRRT4, PRRX1, PRRX2, PRSS1, PRSS12, PRSS21, PRSS22,
PRSS23, PRSS3, PRSS33, PRSS36, PRSS37, PRSS42P, PRSS45P, PRSS48, PRSS50, PRSS53, PRSS54, PRSS55, PRSS57, PRSS8, PRTFDC1, PRTG, PRTN3, PRUNE1, PRUNE2, PRXL2B, PRXL2C, PSAP, PSAPL1, PSAT1, PSCA,
PSD, PSD2, PSD4, PSEN1, PSENEN, PSG11, PSG3, PSG4, PSG5, PSG6, PSG8, PSG9, PSIP1, PSKH1, PSKH2, PSMA1, PSMA2, PSMA3, PSMA4, PSMA5, PSMA6, PSMA7, PSMA8, PSMB1, PSMB10,
PSMB11, PSMB2, PSMB3, PSMB4, PSMB5, PSMB6, PSMB7, PSMB8, PSMB9, PSMC1, PSMC2, PSMC3, PSMC3IP, PSMC4, PSMC5, PSMC6, PSMD1, PSMD10, PSMD11, PSMD12, PSMD13, PSMD14, PSMD2, PSMD3, PSMD4,
PSMD5, PSMD6, PSMD7, PSMD8, PSMD9, PSME1, PSME2, PSME3, PSME3IP1, PSME4, PSMF1, PSMG1, PSMG2, PSMG3, PSPC1, PSPH, PSPN, PSTK, PSTPIP2, PTAFR, PTAR1, PTBP1, PTBP2, PTBP3, PTCD1,
PTCD2, PTCD3, PTCH1, PTCH2, PTCHD1, PTCHD3, PTCHD4, PTDSS2, PTEN, PTER, PTF1A, PTGDS, PTGER3, PTGER4, PTGES, PTGES2, PTGES3, PTGES3L-AARSD1, PTGFRN, PTGIS, PTGR1, PTGR2, PTGR3, PTGS1, PTGS2,
PTH1R, PTHLH, PTK2, PTK2B, PTK6, PTK7, PTMA, PTMS, PTN, PTP4A1, PTP4A2, PTPA, PTPDC1, PTPMT1, PTPN1, PTPN11, PTPN12, PTPN13, PTPN14, PTPN18, PTPN2, PTPN20, PTPN21, PTPN22, PTPN23,
PTPN3, PTPN4, PTPN6, PTPN7, PTPN9, PTPRA, PTPRB, PTPRC, PTPRCAP, PTPRD, PTPRE, PTPRF, PTPRG, PTPRJ, PTPRK, PTPRM, PTPRN2, PTPRQ, PTPRR, PTPRS, PTPRT, PTPRU, PTRH1, PTRH2, PTRHD1,
PTTG1, PTTG1IP, PTX3, PUDP, PUF60, PUM1, PUM2, PURA, PURB, PURG, PUS1, PUS10, PUS3, PUS7, PUS7L, PUSL1, PVR, PVRIG, PWP1, PWP2, PWWP2A, PWWP3B, PXDC1, PXDN, PXDNL,
PXK, PXMP4, PXN, PXT1, PXYLP1, PYCARD, PYCR1, PYCR3, PYGB, PYGL, PYGM, PYGO1, PYGO2, PYHIN1, PYM1, PYROXD1, PYROXD2, PYURF, PYY, PZP, Q1AN28, Q5VXX5, Q5VZ43, Q5XPU7, Q6ZP70,
Q6ZRK0, Q6ZRL6, Q6ZUH9, Q86TS6, Q86VG7, Q8NAS8, Q8NAX6, Q9H3C3, Q9P184, Q9P1D0, Q9P1L5, QARS, QDPR, QKI, QNG1, QPCT, QPCTL, QPRT, QRFP, QRICH1, QRICH2, QRSL1, QSER1, QSOX1, QSOX2,
QTGAL, QTMAN, QTRT1, QTRT2, R3HCC1, R3HCC1L, R3HDM2, R3HDM4, RAB10, RAB11A, RAB11B, RAB11FIP1, RAB11FIP2, RAB11FIP3, RAB11FIP4, RAB11FIP5, RAB12, RAB13, RAB14, RAB15, RAB17, RAB18, RAB19, RAB1A, RAB1B,
RAB20, RAB21, RAB22A, RAB23, RAB24, RAB25, RAB26, RAB27A, RAB27B, RAB28, RAB29, RAB2A, RAB2B, RAB30, RAB31, RAB32, RAB33A, RAB33B, RAB34, RAB35, RAB38, RAB39A, RAB39B, RAB3A, RAB3B,
RAB3C, RAB3D, RAB3GAP1, RAB3GAP2, RAB3IP, RAB40C, RAB41, RAB43, RAB4A, RAB4B, RAB4BP, RAB5A, RAB5B, RAB5C, RAB5IF, RAB6A, RAB6B, RAB6C, RAB7A, RAB8A, RAB8B, RAB9A, RAB9B, RABAC1, RABEP1,
RABEP2, RABEPK, RABGAP1, RABGAP1L, RABGGTA, RABGGTB, RABIF, RABL2A, RABL3, RABL6, RAC1, RAC2, RAC3, RACGAP1, RACK1, RAD1, RAD17, RAD18, RAD21, RAD21L1, RAD23A, RAD23B, RAD50, RAD51, RAD51AP1,
RAD51AP2, RAD51B, RAD54B, RAD54L, RAD9A, RAD9B, RADIL, RADX, RAE1, RAET1E, RAF1, RAG2, RAI14, RALA, RALB, RALBP1, RALGAPA1, RALGAPA2, RALGAPB, RALGDS, RALGPS2, RALY, RALYL, RAMAC, RAN,
RANBP1, RANBP10, RANBP17, RANBP2, RANBP3, RANBP3L, RANBP6, RANBP9, RANGAP1, RANGRF, RAP1A, RAP1B, RAP1GAP, RAP1GAP2, RAP1GDS1, RAP2A, RAP2B, RAP2C, RAPGEF1, RAPGEF3, RAPGEF4, RAPGEF5, RAPGEFL1, RAPH1, RAPSN,
RARB, RARG, RARRES1, RARRES2, RARS1, RARS2, RASA1, RASA2, RASA3, RASAL1, RASAL2, RASD1, RASD2, RASEF, RASGEF1A, RASGEF1B, RASGEF1C, RASGRF1, RASGRF2, RASGRP2, RASGRP4, RASIP1, RASL10A, RASL10B, RASL11A,
RASL12, RASSF1, RASSF2, RASSF3, RASSF4, RASSF5, RASSF6, RASSF8, RASSF9, RAVER1, RAVER2, RAX2, RB1, RB1CC1, RBBP4, RBBP5, RBBP6, RBBP7, RBBP8, RBBP8NL, RBBP9, RBCK1, RBFA, RBFOX1, RBFOX2,
RBKS, RBL1, RBL2, RBM10, RBM11, RBM12, RBM12B, RBM14, RBM15, RBM15B, RBM17, RBM18, RBM19, RBM20, RBM22, RBM23, RBM25, RBM26, RBM27, RBM28, RBM3, RBM33, RBM34, RBM38, RBM39,
RBM41, RBM42, RBM43, RBM44, RBM45, RBM46, RBM47, RBM48, RBM4B, RBM5, RBM6, RBM7, RBM8A, RBMS1, RBMS2, RBMS3, RBMX, RBMX2, RBMXL1, RBMXL2, RBMXL3, RBP1, RBP4, RBP5, RBP7,
RBPJL, RBPMS, RBPMS2, RBSN, RC3H1, RC3H2, RCAN1, RCAN2, RCAN3, RCBTB1, RCBTB2, RCC1, RCC1L, RCC2, RCCD1, RCHY1, RCN1, RCN2, RCN3, RCOR1, RCOR2, RCOR3, RCSD1, RDH11, RDH12,
RDH13, RDH14, RDM1, RDX, REC114, REC8, RECK, RECQL, RECQL5, REDIC1, REEP1, REEP4, REEP5, REEP6, REG1A, REG1B, REG4, REL, RELA, RELB, RELCH, RELL1, RELN, RELT, REM1,
REN, RENBP, REP15, REPIN1, REPS1, REPS2, RER1, RERE, RERG, RERGL, RESF1, RESP18, REST, RET, RETN, RETNLB, RETREG2, RETREG3, RETSAT, REV1, REV3L, REX1BD, REXO1, REXO1L11P, REXO2,
REXO4, RFC1, RFC2, RFC3, RFC4, RFC5, RFESD, RFFL, RFK, RFNG, RFPL3S, RFPL4A, RFT1, RFTN1, RFTN2, RFX1, RFX3, RFX5, RFX6, RFX7, RFXANK, RGCC, RGL1, RGL2, RGL3,
RGL4, RGMA, RGN, RGP1, RGPD1, RGPD2, RGPD3, RGPD4, RGPD5, RGPD6, RGPD8, RGS10, RGS11, RGS13, RGS14, RGS16, RGS17, RGS18, RGS19, RGS22, RGS3, RGS4, RGS5, RGS6, RGS7,
RGS7BP, RGS9BP, RHBDD1, RHBDD2, RHBDD3, RHBDF2, RHBDL1, RHBDL2, RHCE, RHD, RHEB, RHEBL1, RHEX, RHOA, RHOB, RHOBTB1, RHOBTB2, RHOBTB3, RHOC, RHOD, RHOF, RHOG, RHOH, RHOJ, RHOQ,
RHOT1, RHOT2, RHOU, RHOXF2, RHOXF2B, RHPN1, RHPN2, RIBC1, RIBC2, RIC1, RIC3, RIC8A, RIC8B, RICTOR, RIDA, RIF1, RIGI, RIIAD1, RILP, RILPL1, RILPL2, RIMBP2, RIMBP3, RIMBP3B, RIMBP3C,
RIMKLA, RIMOC1, RIMS1, RIMS2, RIMS4, RIN1, RIN2, RIN3, RING1, RINL, RINT1, RIOK1, RIOK2, RIOK3, RIOX2, RIPK1, RIPK2, RIPK3, RIPOR1, RIPOR2, RIPOR3, RIPPLY1, RIPPLY2, RIPPLY3, RIT1,
RITA1, RLF, RLIG1, RLIM, RLN3, RMC1, RMDN1, RMDN2, RMDN3, RMI1, RMI2, RMND1, RMND5A, RMND5B, RMP64, RNASE1, RNASE10, RNASE11, RNASE2, RNASE3, RNASE6, RNASE7, RNASE9, RNASEH2B, RNASEH2C,
RNASEK, RNASEK-C17orf49, RNASEL, RNF10, RNF103, RNF11, RNF111, RNF112, RNF113A, RNF113B, RNF114, RNF115, RNF121, RNF122, RNF123, RNF125, RNF126, RNF128, RNF13, RNF130, RNF135, RNF138, RNF139, RNF14, RNF141,
RNF144B, RNF145, RNF146, RNF148, RNF149, RNF150, RNF151, RNF152, RNF157, RNF166, RNF167, RNF17, RNF170, RNF175, RNF180, RNF181, RNF185, RNF186, RNF187, RNF19A, RNF19B, RNF2, RNF20, RNF207, RNF208,
RNF212, RNF213, RNF214, RNF215, RNF216, RNF217, RNF220, RNF24, RNF25, RNF26, RNF31, RNF32, RNF32-DT, RNF38, RNF4, RNF40, RNF43, RNF44, RNF5, RNF6, RNF7, RNF8, RNFT2, RNGTT, RNH1,
RNMT, RNPEP, RNPEPL1, RNPS1, RO60, ROBO1, ROBO2, ROBO3, ROCK1, ROCK2, ROGDI, ROMO1, ROPN1, ROPN1B, ROPN1L, ROR2, RORA, RORB, ROS1, RP1-241P17, RP2, RP9, RPA1, RPA2, RPA3,
RPAIN, RPAP1, RPAP2, RPAP3, RPE, RPF1, RPF2, RPGR, RPGRIP1, RPGRIP1L, RPH3AL, RPIA, RPL10, RPL10A, RPL10L, RPL11, RPL12, RPL13, RPL13A, RPL14, RPL15, RPL17-C18orf32, RPL18, RPL18A, RPL19,
RPL21, RPL22, RPL22L1, RPL23, RPL23A, RPL24, RPL26, RPL26L1, RPL27, RPL27A, RPL28, RPL29, RPL3, RPL30, RPL31, RPL32, RPL34, RPL35, RPL35A, RPL36, RPL36A, RPL36AL, RPL37, RPL37A, RPL38,
RPL39, RPL39L, RPL3L, RPL4, RPL41, RPL5, RPL6, RPL7, RPL7A, RPL8, RPL9, RPLP0, RPLP1, RPLP2, RPN1, RPN2, RPP14, RPP25, RPP25L, RPP30, RPP38, RPP38-DT, RPP40, RPRD1A, RPRD1B,
RPRML, RPS10, RPS11, RPS12, RPS13, RPS14, RPS15, RPS15A, RPS16, RPS17, RPS18, RPS19, RPS19BP1, RPS2, RPS20, RPS21, RPS23, RPS24, RPS25, RPS26, RPS27, RPS27A, RPS27L, RPS28, RPS29,
RPS3, RPS3A, RPS4X, RPS4Y1, RPS4Y2, RPS5, RPS6, RPS6KA1, RPS6KA2, RPS6KA3, RPS6KA4, RPS6KA5, RPS6KA6, RPS6KB1, RPS6KB2, RPS6KC1, RPS6KL1, RPS7, RPS8, RPS9, RPSA, RPSA2, RPTN, RPTOR, RPUSD1,
RPUSD2, RPUSD3, RPUSD4, RRAD, RRAGA, RRAGB, RRAGC, RRAGD, RRAS, RRAS2, RRBP1, RREB1, RRH, RRM1, RRM2, RRM2B, RRN3, RRP1, RRP12, RRP15, RRP1B, RRP36, RRP7A, RRP8, RRP9,
RRS1, RSAD1, RSAD2, RSBN1, RSBN1L, RSF1, RSKR, RSL1D1, RSL24D1, RSPH14, RSPH3, RSPH4A, RSPH9, RSPO1, RSPO2, RSPO3, RSPRY1, RSRC1, RSRC2, RSRP1, RSU1, RTBDN, RTCA, RTCB, RTF1,
RTF2, RTKN, RTKN2, RTL10, RTL3, RTL4, RTL5, RTL6, RTL8A, RTL8B, RTL8C, RTL9, RTN1, RTN2, RTN3, RTN4, RTN4IP1, RTN4R, RTN4RL1, RTN4RL2, RTP2, RTP3, RTP4, RTP5, RTRAF,
RTTN, RUBCN, RUBCNL, RUFY1, RUFY2, RUFY3, RUFY4, RUNDC1, RUNDC3A, RUNDC3B, RUNX1, RUSC1, RUSC2, RUSF1, RUVBL1, RUVBL2, RWDD1, RWDD2A, RWDD3, RWDD4, RXFP1, RXFP3, RXRA, RXRB, RXRG,
RYBP, RYK, RYR2, RYR3, S100A1, S100A10, S100A11, S100A12, S100A13, S100A14, S100A16, S100A4, S100A6, S100A8, S100A9, S100B, S100G, S100P, S100PBP, S100Z, S1PR1, S1PR3, S1PR4, S1PR5, SAA1,
SAA2, SAA4, SAAL1, SAC3D1, SACK1A, SACK1B, SACK1C, SACK1D, SACK1E, SACK1F, SACK1G, SACK1H, SACM1L, SACS, SAE1, SAFB, SAFB2, SAG, SAGE1, SALL1, SALL2, SALL4, SAMD1, SAMD10, SAMD11,
SAMD12, SAMD13, SAMD14, SAMD15, SAMD3, SAMD4A, SAMD4B, SAMD7, SAMD9, SAMD9L, SAMHD1, SAMM50, SAMSN1, SAMTOR, SANBR, SAP130, SAP18, SAP30, SAP30BP, SAP30L, SAPCD2, SAR1A, SAR1B, SARDH, SARM1,
SARNP, SARS1, SARS2, SART1, SART3, SASH1, SASH3, SASS6, SAT1, SAT2, SATB1, SATB2, SAV1, SAXO1, SAXO2, SAXO5, SAXO6, SAYSD1, SBDS, SBF1, SBF2, SBK2, SBNO1, SBNO2, SBSPON,
SCAF1, SCAF11, SCAF4, SCAF8, SCAI, SCAMP2, SCAMP3, SCAMP4, SCAND1, SCAND3, SCAP, SCAPER, SCARA3, SCARA5, SCARB2, SCARF1, SCARF2, SCCPDH, SCD, SCD5, SCEL, SCFD1, SCFD2, SCG2, SCG3,
SCG5, SCGB1D2, SCGB1D4, SCGB2A1, SCGB2A2, SCGB2B2, SCGN, SCIMP, SCIN, SCLT1, SCLY, SCMH1, SCML1, SCN11A, SCN1A, SCN2A, SCN2B, SCN3A, SCN3B, SCN4A, SCN4B, SCN7A, SCN9A, SCNM1, SCNN1A,
SCNN1B, SCNN1D, SCO1, SCO2, SCOC, SCP2, SCP2D1, SCP2D1-AS1, SCPEP1, SCRG1, SCRIB, SCRN1, SCRN2, SCRN3, SCRT1, SCTR, SCUBE1, SCUBE2, SCUBE3, SCX, SCYL1, SCYL2, SCYL3, SDAD1, SDC1,
SDC2, SDC3, SDC4, SDCBP, SDCBP2, SDCCAG8, SDE2, SDF2, SDF2L1, SDF4, SDHA, SDHAF2, SDHAF3, SDHAF4, SDHB, SDHC, SDHD, SDK1, SDR16C5, SDR39U1, SDR42E1, SDR42E2, SDR9C7, SDS, SDSL,
SEBOX, SEC11A, SEC11C, SEC13, SEC14L1, SEC14L3, SEC14L5, SEC16A, SEC16B, SEC22A, SEC22C, SEC23A, SEC23B, SEC23IP, SEC24A, SEC24B, SEC24C, SEC24D, SEC31A, SEC31B, SEC61A1, SEC61A2, SEC61B, SEC61G, SEC62,
SEC63, SECISBP2, SECTM1, SEH1L, SEL1L, SEL1L3, SELENBP1, SELENOF, SELENOH, SELENOI, SELENOK, SELENOM, SELENON, SELENOO, SELENOS, SELENOT, SELENOV, SELENOW, SELL, SELP, SEM1, SEMA3A, SEMA3C, SEMA3D, SEMA3E,
SEMA3F, SEMA3G, SEMA4A, SEMA4B, SEMA4C, SEMA4D, SEMA4G, SEMA5A, SEMA6A, SEMA6B, SEMA6D, SEMA7A, SEMG1, SEMG2, SENP1, SENP2, SENP3, SENP5, SENP6, SENP7, SENP8, SEPHS1, SEPHS2, SEPTIN1, SEPTIN10,
SEPTIN11, SEPTIN12, SEPTIN14, SEPTIN2, SEPTIN3, SEPTIN4, SEPTIN5, SEPTIN6, SEPTIN7, SEPTIN8, SEPTIN9, SERAC1, SERBP1, SERF2, SERGEF, SERHL2, SERINC1, SERINC2, SERINC3, SERINC4, SERINC5, SERP1, SERP2, SERPINA1, SERPINA12,
SERPINA4, SERPINA6, SERPINA7, SERPINB1, SERPINB12, SERPINB3, SERPINB4, SERPINB5, SERPINB6, SERPINB8, SERPINB9, SERPINC1, SERPIND1, SERPINE1, SERPINF1, SERPINF2, SERPING1, SERPINH1, SERPINI1, SERPINI2, SERTAD2, SERTAD4, SESN2, SESN3, SESTD1,
SET, SETBP1, SETD1A, SETD1B, SETD2, SETD3, SETD4, SETD5, SETD6, SETD7, SETD9, SETDB1, SETDB2, SETX, SEZ6, SEZ6L2, SF1, SF3A1, SF3A2, SF3A3, SF3B1, SF3B2, SF3B3, SF3B4, SF3B5,
SF3B6, SFI1, SFMBT1, SFMBT2, SFN, SFPQ, SFRP1, SFRP4, SFRP5, SFSWAP, SFT2D1, SFT2D2, SFTA3, SFTPA1, SFTPB, SFTPC, SFTPD, SFXN1, SFXN2, SFXN3, SFXN4, SFXN5, SGCA, SGCB, SGCD,
SGCE, SGCG, SGCZ, SGF29, SGK1, SGK2, SGMS1, SGMS2, SGO1, SGO2, SGPL1, SGPP1, SGSH, SGSM1, SGSM2, SGSM3, SGTA, SGTB, SH2B2, SH2B3, SH2D1B, SH2D3A, SH2D4A, SH2D4B, SH2D5,
SH2D6, SH2D7, SH3BGR, SH3BGRL, SH3BGRL2, SH3BGRL3, SH3BP1, SH3BP2, SH3BP4, SH3BP5, SH3BP5L, SH3D19, SH3GL1, SH3GL2, SH3GLB1, SH3GLB2, SH3KBP1, SH3PXD2A, SH3PXD2B, SH3RF2, SH3RF3, SH3TC1, SH3YL1, SHANK1, SHANK2,
SHARPIN, SHB, SHBG, SHC1, SHC2, SHC3, SHCBP1L, SHD, SHE, SHFL, SHH, SHISA3, SHISA4, SHISA5, SHISA6, SHISA7, SHISA8, SHISA9, SHISAL1, SHISAL2B, SHKBP1, SHLD1, SHLD2, SHMT1, SHMT2,
SHOC1, SHOC2, SHPK, SHPRH, SHQ1, SHROOM1, SHROOM2, SHROOM3, SHROOM4, SHTN1, SI, SIAE, SIAH1, SIDT1, SIGIRR, SIGLEC1, SIGLEC5, SIGLEC7, SIGLEC8, SIGLEC9, SIGLECL1, SIGMAR1, SIK1, SIK2, SIK3,
SIKE1, SIL1, SIM1, SIM2, SIMC1, SIN3A, SIPA1, SIPA1L1, SIPA1L2, SIPA1L3, SIRAL1, SIRAL2, SIRPA, SIRPB1, SIRPB2, SIRPD, SIRPG, SIRT1, SIRT2, SIRT3, SIRT4, SIRT5, SIRT7, SIT1, SIX2,
SIX4, SIX5, SIX6, SKA1, SKA2, SKA3, SKAP2, SKI, SKIC2, SKIC3, SKIC8, SKIDA1, SKIL, SKOR1, SKOR2, SKP1, SKP2, SLA, SLAIN1, SLAIN2, SLAMF6, SLAMF7, SLAMF9, SLBP, SLC10A1,
SLC10A2, SLC10A3, SLC10A4, SLC11A1, SLC11A2, SLC12A1, SLC12A2, SLC12A3, SLC12A4, SLC12A6, SLC12A7, SLC12A8, SLC13A1, SLC13A3, SLC13A4, SLC14A1, SLC14A2, SLC15A1, SLC15A3, SLC15A4, SLC15A5, SLC16A1, SLC16A10, SLC16A12, SLC16A14,
SLC16A2, SLC16A3, SLC16A4, SLC16A6, SLC16A7, SLC16A9, SLC17A3, SLC17A4, SLC17A6, SLC17A7, SLC18A2, SLC18B1, SLC19A2, SLC19A3, SLC1A1, SLC1A4, SLC1A5, SLC1A6, SLC1A7, SLC20A1, SLC20A2, SLC22A1, SLC22A11, SLC22A12, SLC22A14,
SLC22A15, SLC22A16, SLC22A17, SLC22A2, SLC22A23, SLC22A24, SLC22A25, SLC22A3, SLC22A7, SLC22A9, SLC23A2, SLC24A1, SLC24A2, SLC24A3, SLC25A1, SLC25A10, SLC25A11, SLC25A12, SLC25A13, SLC25A16, SLC25A18, SLC25A20, SLC25A21, SLC25A22, SLC25A23,
SLC25A24, SLC25A25, SLC25A26, SLC25A27, SLC25A29, SLC25A3, SLC25A30, SLC25A31, SLC25A32, SLC25A33, SLC25A36, SLC25A38, SLC25A4, SLC25A40, SLC25A42, SLC25A45, SLC25A5, SLC25A51, SLC25A52, SLC25A53, SLC25A6, SLC26A11, SLC26A2, SLC26A3, SLC26A6,
SLC26A8, SLC26A9, SLC27A1, SLC27A2, SLC27A3, SLC27A4, SLC28A2, SLC28A3, SLC29A1, SLC29A2, SLC29A3, SLC2A1, SLC2A10, SLC2A12, SLC2A13, SLC2A14, SLC2A3, SLC2A4, SLC2A5, SLC2A6, SLC2A7, SLC30A1, SLC30A2, SLC30A3, SLC30A5,
SLC30A6, SLC30A7, SLC30A9, SLC31A1, SLC31A2, SLC32A1, SLC33A1, SLC34A1, SLC35A1, SLC35A2, SLC35A3, SLC35A5, SLC35B2, SLC35B3, SLC35B4, SLC35D2, SLC35E1, SLC35E2A, SLC35E2B, SLC35F2, SLC35F3, SLC35F4, SLC35F5, SLC35F6, SLC35H1,
SLC36A1, SLC36A4, SLC37A1, SLC37A2, SLC38A1, SLC38A10, SLC38A11, SLC38A12, SLC38A2, SLC38A4, SLC38A5, SLC38A6, SLC38A7, SLC38A9, SLC39A1, SLC39A11, SLC39A13, SLC39A14, SLC39A2, SLC39A3, SLC39A4, SLC39A5, SLC39A6, SLC39A7, SLC39A8,
SLC39A9, SLC3A2, SLC41A1, SLC41A2, SLC41A3, SLC43A1, SLC43A2, SLC43A3, SLC44A1, SLC44A2, SLC44A3, SLC44A4, SLC44A5, SLC45A1, SLC45A4, SLC46A1, SLC46A2, SLC46A3, SLC47A2, SLC4A1, SLC4A10, SLC4A11, SLC4A1AP, SLC4A2, SLC4A3,
SLC4A4, SLC4A5, SLC4A7, SLC4A8, SLC4A9, SLC50A1, SLC51A, SLC51B, SLC52A1, SLC52A3, SLC5A1, SLC5A10, SLC5A11, SLC5A12, SLC5A3, SLC5A5, SLC5A6, SLC60A2, SLC66A1, SLC66A1LP, SLC66A2, SLC67A1, SLC67A2, SLC68A1, SLC6A1,
SLC6A11, SLC6A12, SLC6A13, SLC6A14, SLC6A15, SLC6A16, SLC6A17, SLC6A19, SLC6A20, SLC6A3, SLC6A5, SLC6A6, SLC6A7, SLC6A8, SLC6A9, SLC71A2, SLC75A1, SLC7A1, SLC7A10, SLC7A2, SLC7A3, SLC7A4, SLC7A5, SLC7A6, SLC7A6OS,
SLC8A1, SLC8A3, SLC8B1, SLC9A1, SLC9A2, SLC9A3, SLC9A4, SLC9A5, SLC9A6, SLC9A7, SLC9A8, SLC9A9, SLC9B1, SLC9B2, SLC9C1, SLC9C2, SLC9D1, SLCO1A2, SLCO2A1, SLCO4A1, SLCO4C1, SLCO5A1, SLF1, SLF2, SLFN11,
SLFN12L, SLFN13, SLFN14, SLFN5, SLIRP, SLIT2, SLIT3, SLITRK2, SLITRK3, SLITRK4, SLITRK5, SLITRK6, SLK, SLMAP, SLN, SLPI, SLTM, SLU7, SLURP1, SLX1B, SLX4, SLX4IP, SLX9, SMAD1, SMAD2,
SMAD3, SMAD4, SMAD5, SMAD7, SMAD9, SMAGP, SMAP1, SMAP2, SMARCA1, SMARCA2, SMARCA4, SMARCA5, SMARCAD1, SMARCAL1, SMARCB1, SMARCC1, SMARCC2, SMARCD1, SMARCD2, SMARCD3, SMARCE1, SMC1A, SMC1B, SMC3, SMC4,
SMC5, SMC6, SMCHD1, SMCO2, SMCO3, SMCO4, SMCR8, SMDT1, SMG1, SMG6, SMG7, SMG8, SMG9, SMIM11, SMIM14, SMIM19, SMIM2, SMIM20, SMIM23, SMIM24, SMIM29, SMIM7, SMIM8, SMN2, SMO,
SMOC1, SMOX, SMPD1, SMPD2, SMPD3, SMPD4, SMPDL3A, SMPDL3B, SMPX, SMS, SMTN, SMTNL1, SMTNL2, SMU1, SMYD1, SMYD2, SMYD3, SMYD4, SMYD5, SNAI1, SNAI2, SNAI3, SNAP23, SNAP25, SNAP29,
SNAP47, SNAP91, SNAPC4, SNAPC5, SNAPIN, SNCA, SNCAIP, SNCB, SNCG, SND1, SNED1, SNF8, SNIP1, SNN, SNORC, SNRK, SNRNP200, SNRNP25, SNRNP27, SNRNP35, SNRNP40, SNRNP48, SNRNP70, SNRPA, SNRPA1,
SNRPB, SNRPB2, SNRPC, SNRPD1, SNRPD2, SNRPD3, SNRPE, SNRPF, SNRPG, SNRPN, SNTA1, SNTB1, SNTB2, SNTN, SNU13, SNUPN, SNURF, SNW1, SNX1, SNX10, SNX11, SNX12, SNX13, SNX14, SNX15
